Organism: Homo sapiens
Source: miEAA, NPInter mature

microRNAs (1):
hsa-miR-330-3p

microRNA set: AGPAT6
